PRDM9 (PR/SET domain 9)
Homo sapiens, ChEA3 tissue library, prostate

Content: genes co-expressed with the factor in samples of this tissue

Co-expressed genes (300):
NR0B2, PADI4, S100A8, RP3-477M7.5, RP4-789D17.4, S100A5, S100A9, SPACA7, MNDA, TIPE2, FGR, FCGR1CP, DAOA, HORMAD1, TTC24, CH17-472G23.1, S100A12, CTSS, PTAFR, RP11-272L13.4, CD1C, FCER1A, CSF3R, AQP10, S100A7A,
UTS2, MAP2K4P1, ETV3L, RP11-190A12.7, RP11-413E1.2, RP4-620F22.3, AIM2, RP5-892F13.2, FCRL6, RXFP4, BLACE, SMAP2, THEM5, VRTN, RP5-1053E7.3, TNFRSF1B, MTX1LP, CD1A, RP11-666A1.7, DPPA2, OR10J2P, RP5-908D6.1, CHIAP1, MPTX1, RP11-558F24.2,
HMGN1P5, RP5-1118D24.2, CYCSP51, RP4-604A21.1, RP11-404O13.4, CD53, RAD1P2, RP11-272L13.2, NRBF2P3, RP11-451O13.1, CD1B, GDPD2, RP11-540D14.8, RP5-1065J22.2, RP11-569G9.7, RP11-403I13.10, PRAMEF1, MT2P1, RP1-228H13.2, YTHDF2P1, TCF24, RP11-430G17.1, CD52, THEMIS2, AKR1B10P2,
COX6CP13, RP11-347J14.4, VSIG8, FCRL1, PADI2, C2orf80, HSPE1P25, CDC42SE1, CFAP45, KRT8P45, RP11-606M12.1, GAPDHP32, RPS13P2, RPS3AP12, ABC13-48559800H2.1, NTRK1, INKA2, MRPL53P1, DNAJB7, PSMD8P1, CELF3, CXXC1P1, FABP2, FCRL3, RP4-717I23.2,
CD1D, CDNF, TUBBP10, C2CD4D, RPL7AP15, FCGR1A, VHLL, RPL39P6, SEC63P1, ZDHHC18, RP11-216N14.5, TNFSF11, RP11-363H12.1, RP11-82K18.2, FTH1P22, TMEM221, AC243756.1, MINDY1, CLCA3P, KIF19, NADK, RPL26P9, LRRC71, SDHDP6, RP11-462B18.1,
AGO4, RP11-274B21.12, GNAT2, FAM180A, DBIL5P2, RP11-101O6.2, SKOR2, RP11-603J24.7, CTC-539A10.7, CTD-2547L16.3, LLNLF-173C4.2, NPM1P39, ANXA9, C1orf162, FNDC7, PNPLA1, RP11-428G5.7, FOXI3, HSD3BP4, RPL12P14, LAPTM5, CD5L, SH2D2A, ELMOD1, RP5-849H19.2,
XXBAC-BPG111L9.8, PADI6, PIK3CD, RP11-235D19.2, UBE2L5, HMGN2P17, HSPD1P6, FCRL2, PGA3, RP11-430H12.2, MIOX, IGHVII-28-2, S100A3, CIMAP2, APOC1P1, IMPG2, RP11-231P20.5, S100A4, UBE2D3P3, ANKRD55, TSACC, GBP5, AL365181.1, RP11-216N14.7, CD160,
PRR27, PYHIN1, GPR141, CYCSP52, GARIN2, CTBP2P8, RPS6KA1, CYP7A1, RP11-759F5.1, CH17-270A2.2, IL6R, XCR1, LGALS14, SLC2A14, TMPRSS11BNL, KCNAB2, VWC2, HTR3B, FCGR1BP, ATP1B4, SLAMF8, RP11-1348G14.1, TMCO2, TRIM46, LCK,
DPYD, KRT17P5, TCL1A, SNHG28, CTD-2021A8.3, XKR8, LLNLF-173C4.1, MYBPC3, KRT17P7, UBQLN4P1, CIMIP5, AC242988.1, RP11-334A14.2, KRT18P59, CD2, MADCAM1, AL138479.3, PRDM14, RP1-125I3.4, CNGB3, SIGLEC16, RPEP3, RP11-680E19.1, PTPN22, CFAP52,
RP11-175P13.3, RP11-182I10.2, RP11-175B9.3, STK40, DDX11L1, RP4-728D4.3, RP11-475E11.2, TMPRSS12, RP11-492D6.3, CA14, ZIM3, RPS26P15, H2BC20P, POU5F1P4, PINLYP, MROH7-TTC4, DCST1, AC009977.1, GAD2, LINGO4, OR7A5, RP11-182I10.1, RIT1, RP11-597G23.1, TERB2,
RP11-4K3__A.3, C8B, NAP1L4P1, S100A1, TSEN15P2, ST8SIA6, SYCP1, PDZK1IP1, LENEP, RP3-476K8.4, GAPDHP33, CYP21A1P, TPRXL, ODCP, RP11-108M9.5, RP11-531F16.3, AMPD2, PTGES3P1, LYSMD1, RP4-593M8.1, PLEKHO1, OPRM1, INHBE, SLC22A15, RP1-21O18.3,
CAGE1, MT1XP1, AC005086.1, DNAH12, TSPAN2, CHRNB2, RP11-346I3.2, RP11-454P7.3, PBXIP1, RP11-99A14.1, TMOD4, AL365202.1, BHMT, GFAP, CH17-385C13.2, RAX2, EPB41, PFN1P8, ALDH8A1, USH1G, CAP1, GRIA1, RP11-460I13.6, FHL3, CDA
